neuronal ceroid lipofuscinosis 4
Homo sapiens, Rat Genome Database disease ontology annotations

A neuronal ceroid lipofuscinosis that is characterized by autosomal dominant inheritance, onset of symptoms (psychiatric manifestations, seizures, cerebellar ataxia, and cognitive decline) in adulthood and has material basis in heterozygous mutation in the DNAJC5 gene on chromosome 20q13.

Identifier: DOID:0110720
Synonyms: autosomal dominant neuronal ceroid lipofuscinosis 4B; autosomal dominant neuronal ceroid lipofuscinosis 4B (Kufs type); CEROID LIPOFUSCINOSIS, NEURONAL, 4 (KUFS TYPE); CLN4B; CLN4B disease; DNAJC5-RELATED DISORDER
Parent terms: is a autosomal dominant disease; is a neuronal ceroid lipofuscinosis
Evidence codes: IAGP association of genotype and phenotype

Genes annotated directly (1):
- DNAJC5 (DnaJ heat shock protein family (Hsp40) member C5): IAGP from ClinVar; IAGP from OMIM; IAGP from ClinVar PMID:25741868; 1 more
